Hepatitis C virus subtype 1g full_polyprotein 1..3015
Homo sapiens, Enrichr library Virus-Host PPI P-HIPSTer 2020

Set type: human proteins that interact, or are predicted to interact, with a virus or viral protein
Resource: http://phipster.org/

Genes (82):
- ACTN1 (actinin alpha 1)
- APP (amyloid beta precursor protein)
- ATM (ATM serine/threonine kinase)
- B2M (beta-2-microglobulin)
- BAG3 (BAG cochaperone 3)
- BCAR1 (BCAR1 scaffold protein, Cas family member)
- BRCA1 (BRCA1 DNA repair associated)
- CDK2 (cyclin dependent kinase 2)
- CHRFAM7A (CHRNA7 (exons 5-10) and FAM7A (exons A-E) fusion)
- CHRNA1 (cholinergic receptor nicotinic alpha 1 subunit)
- CHRNA10 (cholinergic receptor nicotinic alpha 10 subunit)
- CHRNA2 (cholinergic receptor nicotinic alpha 2 subunit)
- CHRNA3 (cholinergic receptor nicotinic alpha 3 subunit)
- CHRNA5 (cholinergic receptor nicotinic alpha 5 subunit)
- CHRNA7 (cholinergic receptor nicotinic alpha 7 subunit)
- CHRNA9 (cholinergic receptor nicotinic alpha 9 subunit)
- CHRNB2 (cholinergic receptor nicotinic beta 2 subunit)
- CSNK2A1 (casein kinase 2 alpha 1)
- CTLA4 (cytotoxic T-lymphocyte associated protein 4)
- CTNNB1 (catenin beta 1)
- CUL1 (cullin 1)
- CUL3 (cullin 3)
- DDX3X (DEAD-box helicase 3 X-linked)
- DHX9 (DExH-box helicase 9)
- DIAPH1 (diaphanous related formin 1)
- EGFR (epidermal growth factor receptor)
- ELAVL1 (ELAV like RNA binding protein 1)
- EP300 (EP300 lysine acetyltransferase)
- ESR1 (estrogen receptor 1)
- EZR (ezrin)
- FN1 (fibronectin 1)
- GABRB1 (gamma-aminobutyric acid type A receptor subunit beta1)
- GABRB3 (gamma-aminobutyric acid type A receptor subunit beta3)
- GLRA2 (glycine receptor alpha 2)
- GRB2 (growth factor receptor bound protein 2)
- GSK3B (glycogen synthase kinase 3 beta)
- H2AC11 (H2A clustered histone 11)
- H2AC18 (H2A clustered histone 18)
- H2AC20 (H2A clustered histone 20)
- H2AC4 (H2A clustered histone 4)
- H2AC7 (H2A clustered histone 7)
- H2AX (H2A.X variant histone)
- H2BC21 (H2B clustered histone 21)
- H4C1 (H4 clustered histone 1)
- HSP90AA1 (heat shock protein 90 alpha family class A member 1)
- HSP90AB1 (heat shock protein 90 alpha family class B member 1)
- HSPA4 (heat shock protein family A (Hsp70) member 4)
- HSPA5 (heat shock protein family A (Hsp70) member 5)
- HSPA8 (heat shock protein family A (Hsp70) member 8)
- IGSF9 (immunoglobulin superfamily member 9)
- ITGA4 (integrin subunit alpha 4)
- NPM1 (nucleophosmin 1)
- PHKG2 (phosphorylase kinase catalytic subunit gamma 2)
- PSMD3 (proteasome 26S subunit, non-ATPase 3)
- PXN (paxillin)
- RB1 (RB transcriptional corepressor 1)
- RPS13 (ribosomal protein S13)
- SFN (stratifin)
- SIRPB2 (signal regulatory protein beta 2)
- SKP1 (S-phase kinase associated protein 1)
- SPTAN1 (spectrin alpha, non-erythrocytic 1)
- SPTBN1 (spectrin beta, non-erythrocytic 1)
- SRC (SRC proto-oncogene, non-receptor tyrosine kinase)
- SRPK2 (SRSF protein kinase 2)
- STAT1 (signal transducer and activator of transcription 1)
- STAT3 (signal transducer and activator of transcription 3)
- SUMO2 (small ubiquitin like modifier 2)
- TERF1 (telomeric repeat binding factor 1)
- TERF2 (telomeric repeat binding factor 2)
- TP53 (tumor protein p53)
- TRGV3 (T cell receptor gamma variable 3)
- TRIB3 (tribbles pseudokinase 3)
- TRIM28 (tripartite motif containing 28)
- UBD (ubiquitin like modifier D)
- VCAM1 (vascular cell adhesion molecule 1)
- VCP (valosin containing protein)
- YWHAB (tyrosine 3-monooxygenase/tryptophan 5-monooxygenase activation protein beta)
- YWHAE (tyrosine 3-monooxygenase/tryptophan 5-monooxygenase activation protein epsilon)
- YWHAG (tyrosine 3-monooxygenase/tryptophan 5-monooxygenase activation protein gamma)
- YWHAH (tyrosine 3-monooxygenase/tryptophan 5-monooxygenase activation protein eta)
- YWHAQ (tyrosine 3-monooxygenase/tryptophan 5-monooxygenase activation protein theta)
- YWHAZ (tyrosine 3-monooxygenase/tryptophan 5-monooxygenase activation protein zeta)
